Organism: Gallus gallus
Source: miRDB v6.0
Method: targets predicted by MirTarget, scored from 50 to 100; a score above 80 is most likely real

Predicted targets, score 80 to 90 (51):
AQP4, BBOX1, C21orf91, CACNA2D3, CEP44, CHL1, CIPC, CREB3L4, DCDC2, DIO2, DIRAS1, ELOVL6, EPC1, FAM124A, FIG4, FOXN2, GALNT6, GNAQ, GOLT1B, GPR146, GRAMD4, GUCY1B3, INTU, KLHL2, KLHL31,
LOC418414, LOC421690, MBNL3, MRPL38, NCOA2, PDZRN4, PIAS2, PRDM11, PROSER1, PTCHD1, PTGFR, RAB7A, RIMS1, RRAS, RSPRY1, RUNX3, SEC22C, SETBP1, SPRY3, SWAP70, TPX2, TRAFD1, TWIST1, VIP, ZDHHC23,
ZNF469

Predicted targets, score 90 to 100 (11):
HP1BP3, SPAST, XIRP2, WASF3, PURA, HOXA1, FAM126B, ALOX5, CCDC112, FIGN, RABL3

Transcript models since retired from RefSeq, score 80 or more (76):
XM_015284765, XM_004940442, XM_015278245, XM_004947466, XM_015295751, XM_001233410, XM_015278246, XM_015278247, XM_015289467, XM_015278314, XM_015284776, XM_015297154, XM_015284784, XM_015287193, XM_004949286, XM_004949285, XM_015284766, XM_015280446, XM_015282470, XM_015284779, XM_004939071, XM_015287192, XM_015297152, XM_015284770, XM_015284777,
XM_015282469, XM_015289798, XM_015289465, XM_015280448, XM_015293214, XM_015278249, XM_015286389, XM_004944286, XM_015278255, XM_004944058, XM_015280444, XM_015294155, XM_015284768, XM_015297153, XM_418493, XM_015280450, XM_015284787, XM_015293216, XM_015285300, XM_004949283, XM_015280445, XM_015289468, XM_015292337, XM_015294156, XM_015287191,
XM_015284512, XM_004949280, XM_015275946, XM_004949281, XM_015280443, XM_015278248, XM_004940439, XM_015284773, XM_424842, XM_015284767, XM_015284780, XM_015284774, XM_004949282, XM_015278253, XM_015295750, XM_015278073, XM_417383, XM_015284782, XM_015284771, XM_015292336, XM_015278254, XM_004939175, XM_015284769, XM_015291781, XM_015295324,
XM_015284781

microRNA: gga-miR-1560-3p
